Organism: Homo sapiens
Source: miEAA, miRBase Seed family mature

microRNAs (1):
- hsa-miR-3662

microRNA set: AAAAUGA
